# negative regulation of lipoprotein lipid oxidation

Organism: Canis lupus familiaris
Source: Gene Ontology annotations
Aspect: biological process
Evidence codes: IEA electronic annotation

Any process that decreases the rate, frequency or extent of lipoprotein lipid oxidation. Lipoprotein lipid oxidation is the modification of a lipoprotein by oxidation of the lipid group.

Genes annotated directly (1):
- APOD (apolipoprotein D): involved in, IEA

Identifier: GO:0060588
Parent terms: is a negative regulation of lipoprotein oxidation; is a negative regulation of lipid metabolic process; is a regulation of lipoprotein lipid oxidation
Regulates: negatively regulates lipoprotein lipid oxidation
